Organism: Danio rerio
Source: Gene Ontology annotations
Aspect: molecular function
Evidence codes: IBA biological aspect of ancestor; IEA electronic annotation; ISS sequence or structural similarity

Genes annotated directly (1):
- hmgcll1: enables, IEA; ISS; IBA

GO term: hydroxymethylglutaryl-CoA lyase activity
Catalysis of the reaction: (S)-3-hydroxy-3-methylglutaryl-CoA = acetoacetate + acetyl-CoA.
Identifier: GO:0004419
Parent terms: is a oxo-acid-lyase activity
